Organism: Homo sapiens
Source: Harmonizome dataset DepMap CRISPR Gene Dependency
Set type: cell line
Association: gene-cell line associations by sensitivity of cell line to gene knockdown
Measurement: relative cell proliferation

Genes (1892):
KCNF1, MBOAT2, LPIN1, PSMD5, CLDN14, SETD4, NUDT9, DOP1B, MYL12B, HLCS, PATL1, HERC1, KLRF1, DEFA6, KCNE2, IL32, TPD52L1, PTGDR2, PCP4L1, RAB3IL1, PAM, ADAD1, USP3, SCG2, CLEC5A,
TSPYL2, PTTG2, DNAJC28, ENPP6, NF1, AGRP, CYP19A1, EBLN1, CXCL11, DIS3L2, YY1AP1, TUT7, MORC3, NUCB2, POPDC1, AFG1L, CTH, IFNAR2, FOXN2, SEC23B, L3MBTL3, ZNF704, RSPO3, BPIFA1, CRYZL1,
CYP4A11, TRAK1, AQP3, EYS, ARMH2, PPP2R2B, ZNF277, ITGB8, EPB41L1, SMCO1, BEST1, CGA, PAPSS2, PRSS54, CBL, FLYWCH1, FRA10AC1, KCNIP3, FAM216B, LSM1, PRR5L, MYO5A, HLA-DRA, HRH4, USP40,
EXOC3L4, HMGN4, CBR3, MAPKBP1, MMP25, APLN, CD46, PMS2, RBPMS2, GARNL3, CBLB, SAMD3, GM2A, DNAAF1, ARHGAP35, LRRTM2, ASCL1, ASRGL1, MEIOB, AGXT2, OAZ2, DLAT, TAS2R30, DOP1A, ILDR1,
MAP3K4, CILP, TNFRSF4, ECI2, C1orf54, FAHD2B, KLHL15, PADI2, CLEC1B, BEND7, HASPIN, TCF12, SOST, CHRNB1, TRH, STPG1, DEFA4, CDIP1, SCML4, MPP7, HCFC2, CTHRC1, SLC22A10, ABCB1, UBE3C,
ACAA2, ZNF140, CXCL10, BIRC7, LTN1, ZNF816, CPA5, PICK1, NT5C1A, NEK8, SCAND3, LRRC8A, ALDH1L2, CAPN13, CENPQ, TMEM41A, ID2, BPIFB3, GRXCR2, SLC12A2, MICU3, SAXO4, FABP7, PYGO2, SEPTIN4,
TESK2, PLAU, SPNS3, PPP1R1C, TTC23L, ARG1, RUNDC3A, CAMK2N1, FFAR1, RSPH1, EPB41, IDI1, CD180, CIDEA, CLN5, TMEM207, KRTAP25-1, CAMP, EFNA4, MAP7D2, CABP1, JAKMIP3, KLRC3, C1QTNF8, NMBR,
HLA-DQA2, TMEM221, CALCRL, OAT, FRMD5, CEACAM4, UPF3B, ERI1, TNFRSF18, SLC27A2, CCDC122, FAM135A, MYLK, CYLC1, PDHA1, SAMD8, IGDCC4, OAZ1, MYZAP, PYY, POU3F4, LPAR6, AWAT1, SGO2, CCDC110,
DKK3, CD300LF, RBP4, TMEM79, IQUB, DHRS9, RANBP17, WDR45B, PHYHD1, MLPH, TNFSF13, TSPAN5, MYL12A, LAT, CFAP90, FAM110A, PANK1, PLA2G4C, TUFT1, MOB3B, ARL9, KTN1, PARP16, XAGE5, CLCNKB,
NHERF4, PRDM15, NHERF2, GPR161, ELAPOR2, MCCC1, HLA-DMB, PAQR4, BSPH1, CD22, ANO7, EME2, RTP5, ITGA10, MDGA2, PCSK2, SUCLG1, CD68, GFOD2, MYCN, CCDC63, MS4A12, AFTPH, CRYBA1, GSE1,
PYGO1, BFAR, TPSD1, LMBRD2, ASCC1, PRLH, LPAR3, HLA-DPB1, GLUL, ATOSA, EYA3, RBPJ, FADS3, NIN, C8orf76, DYNC1I1, TPSAB1, PLA2G5, AGAP1, PADI3, L1TD1, CCDC30, DMXL2, MFAP2, OPTN,
RCBTB2, TTC31, UCMA, TET3, DNAL4, GCSAM, TNFRSF12A, FOXA2, ARID3C, AANAT, ALOX15B, PIAS3, FLVCR1, FHDC1, MYOC, TRAFD1, PTPRE, DDIT4L, TRIB3, EVI2A, SMAD6, FAHD2A, DCAF12, GRTP1, BTNL8,
HNF1A, PHYHIPL, INCA1, NEMF, GP1BA, NMRAL1, MS4A7, ETV4, ZSCAN10, MOSPD1, PRSS27, METTL6, KCNJ6, ABRAXAS2, TRIQK, OSBPL11, PRR4, NR3C1, SUSD5, CFAP251, PIK3C2A, MTNR1A, SLC35H1, C3orf22, MXD4,
MAPDA, PER2, OBSCN, ANXA2, GJA10, FPGT, GPR19, C10orf120, NAXE, C16orf90, PDP2, ZG16B, HMG20B, NTHL1, LY6K, SEC24B, MPO, EPHA2, HDAC8, ETFDH, RNF115, NOXO1, PTAFR, AK8, GRAP2,
RIPPLY3, PHAF1, FSIP1, SLC25A44, LHB, NUFIP2, NDRG1, KDM1A, PPP1R27, CGAS, GRB14, CEBPG, PSD, CD164L2, SPMIP7, ZNF19, PTPRN, ZNF860, KPNA5, ABCB11, ANKRD13B, MNT, DCUN1D2, KNCN, KIDINS220,
ZNF208, ARHGAP33, ADD1, KLF12, TRARG1, EFCAB5, NHSL1, C1orf210, NKX6-3, ARL3, PLCB4, TTLL5, KBTBD13, AMELX, IGDCC3, ATP4A, SCIN, NACAD, ZNF212, HCAR3, CIMIP2B, FRMD3, AZGP1, AKAP14, ATXN1L,
MAN2B2, BAIAP2, SLC68A1, BEND3, CNGB3, ECI1, FADS1, ZNF436, COLGALT2, FCGRT, PRSS21, MAPK1IP1L, OTOS, CBX3, CARMIL2, NPW, FUT9, HEYL, TACR2, SLC4A3, CCR2, NFE2L1, SLC12A5, CYBB, FAM181A,
RSPH14, CERKL, RUBCN, PTPRB, HDLBP, PCDHGA6, PKIB, CDC42SE2, CCDC152, MAGEB10, HMOX2, MNMIP1, MIOX, PIGP, PRRG2, GJA8, CHD9, S100A2, GIMAP6, SNX1, TUBB2B, DNAJC4, PLAAT3, TMEM95, SLC5A5,
CBR1, SLPI, DMPK, MAGEB18, MYH14, MEST, CYB5D2, FBXL22, OARD1, B4GALT1, MUCL1, HCAR1, PILRB, BLCAP, FLYWCH2, MMP23B, S100A11, ATG2B, PWWP3A, EYA4, LPXN, SLC51B, ST8SIA5, ZFP41, FXYD5,
SCNN1D, AGK, PI4K2B, HS3ST6, SACK1H, MXD1, LHX4, PAPOLG, C4orf36, CNTFR, CPAP, RNF44, RAVER2, B3GNT1, SDHAF4, ARL14EPL, STAT3, TBX5, IL20RB, OASL, TUBB6, LAPTM5, SCGB1D2, NEFH, BEST2,
ANKRD34A, CELA1, CCDC179, SOX2, MICB, IRX1, PARP3, PACSIN1, ZNF76, CLEC10A, DDX4, FAM171A1, GPT2, ZBTB14, BPIFA3, TSTD2, TMEM204, GSS, SMTNL2, ZBTB32, CDK3, SPRING1, NOTUM, PLCB2, PPP1R16A,
HES6, LETM2, KRTAP9-1, SLC6A4, LCTL, FAM81A, HNRNPA3, RNF13, FADS2, OTULINL, EIF4EBP2, CCDC148, C1QC, CENPO, PPP2CB, CAMTA2, KIF3B, CX3CL1, GBX1, VWA2, MKRN2, MTMR8, TMEM120B, PRPH2, SYT11,
CEP83, MAP2K4, PLAC9, ECHDC3, METTL13, ACKR4, RNF38, MCPH1, CASKIN1, INHBC, SH2B3, MAF1, ECHDC1, HBS1L, SLC2A4, UGT2B17, TMEM116, NUSAP1, LYPD4, SUCLA2, PNPLA8, ARL4A, DPEP3, MFHAS1, RTP4,
FLG, IGFBP2, CCL24, HVCN1, C12orf75, CCHCR1, ENHO, KRTAP4-5, NLGN3, MPEG1, WFDC10A, CUX2, DGKG, RNF11, ESRP1, CARMIL1, KLHDC10, FAAH2, SLC39A14, BPIFB6, PSMD9, FIBCD1, DVL2, PCDHB14, CHRNE,
STKLD1, TRPM2, CALHM3, TSPAN14, IL20RA, KRT72, MGAT4D, ZFYVE28, PER3, TAS2R31, EFHD2, MYO18A, SLC38A11, MS4A6E, CGREF1, FN3K, B3GNT7, BAIAP3, SLC35G5, KIAA1549, PCDHA12, TMX3, KIAA0232, AFAP1, ZNF181,
FAM9C, MEI1, FRMD6, APPL1, FSHR, SYT2, RBM24, KRTAP4-9, GLRA1, WASF3, ZNF512, RAD52, BBS4, CUEDC1, GRIA2, PDE6H, ALB, KIFAP3, KIF9, IFI16, MTERF1, MAP3K5, TBC1D17, FBXL3, SLCO2B1,
ATPSCKMT, FAM221B, CNTNAP1, REG1B, SPATC1L, TNFSF12, VTA1, EIF4E1B, TIAM2, TOM1L2, RBM44, SRARP, NCMAP, PDE8A, MYO5C, DHTKD1, WFS1, C1QA, MINAR2, DTX4, ANKRD9, STAR, KREMEN2, PDHB, NEK4,
CIROZ, BNIPL, CMA1, B3GNT3, IFT38, TMEM170A, TEX12, PEX3, CCDC120, OGFOD1, RBMS2, CDKL3, NR1H3, BTBD7, CSDC2, CCDC27, MSRB1, UTRN, PRR19, LGALS12, PLXNB1, PARP15, KDM2B, RASSF3, C2orf78,
CNN1, HRH2, C12orf43, RER1, FXYD7, SETDB2, KMT2E, ACTL8, CRYZ, FOXN1, NFKBID, APBB1IP, B3GALT1, PSMD10, HSPG2, TUBB2A, VPS13B, BCLAF3, CNKSR2, FBXO4, PBRM1, POLR3GL, KBTBD12, PHF8, CLDN25,
PTPN3, GPALPP1, HPN, ANKS1A, SLC25A2, KLHL30, SH2D1A, EPPIN, SYNPR, ILKAP, DEFB124, ACBD4, SFN, TECPR2, C1QTNF12, CNOT10, TMEM198, LZTR1, LIAT1, REM1, ODF1, FAM76A, ARHGDIB, ATG14, MFSD11,
ENTREP1, SPTAN1, MIB2, FAM43A, MAPK14, IFT54, UTP14C, SENP8, EVI2B, SEMA3E, SNTA1, MATN2, ARHGAP10, ZNF142, MAGEA4, SHKBP1, DIS3L, DHRS12, SERPIND1, NUP188, PDP1, LIFR, MCCD1, DLEU7, ECE1,
MATN3, PTCRA, TJP2, GLT6D1, CEP295, DDIT3, MPIG6B, PPIL3, RAX2, DDI2, SYNPO2L, MGST3, PTGFR, MUSTN1, TBX1, OXT, CORO7, CCDC91, UBR7, BMP2, TMCO4, PLA2G15, ALAS1, FUBP1, PPP3R1,
GFPT2, WFDC2, TNFRSF25, SESN2, EPOR, PDPR, ZSWIM4, LDB3, ZNF319, PPIB, CTSA, RCC2, ADAM15, EPHB6, DAGLA, KCNH8, ZNF683, SMPDL3A, MMP14, HACD3, SLCO1B1, TMEM50B, PTN, CLDN6, CPTP,
BHLHE22, LHPP, SSX1, PADI1, ABCG1, ALDH7A1, ARHGEF37, MAP2K5, UVRAG, BAG5, C14orf119, BMP3, RNF151, TAMALIN, SPTBN1, ARG2, PRKCZ, GADD45G, TAS2R8, MORN5, ALPK1, ERO1A, CCL22, KHK, PP2D1,
PCYT2, DCAF15, IQCB1, TLDC2, CBLN4, AMDHD2, TMPRSS11D, FAM167A, TSPAN7, TRMT11, B3GNT4, ZNF517, ODAM, ZDHHC18, TSPAN13, CEP44, C6orf163, RING1, SCG3, C16orf96, SPATA31F1, GBP4, LHFPL2, IL11RA, TBCCD1,
SMIM3, THNSL1, PLEKHD1, DCANP1, GPD1, COL27A1, THAP5, FCER2, SPEG, CCNF, LIPN, ZFYVE19, RTL10, YBX2, VAT1L, CCNB3, QTRT2, AKR1A1, GARIN3, EMC2, CCDC158, NOMO2, DENND10, HDDC2, COMMD6,
DPYSL2, BCL2L10, QSOX1, ZSWIM3, AUH, AFAP1L2, GOLGA7B, AVP, PPM1F, NGFR, WFDC12, TMEM128, DRC5, CPEB4, DND1, FOSB, GPATCH3, CD4, ATP2B1, CES4A, CAPN3, CBX8, PTGDR, TUBG2, SPANXN4,
TMIE, PIF1, CADPS2, SCGB2A1, BAAT, ZNF549, CERS5, THAP4, SNX15, STARD10, PDE6G, RELCH, ZNF251, MYT1L, SEMA5A, EMID1, RGS9, SPATA33, CFAP157, TACC2, ZNF780A, MYPN, NPTX1, GPX5, SHOC1,
SH2D1B, GPAT2, CD59, COL8A2, POLK, MEOX1, SCGB3A1, MAJIN, HIGD1A, ARHGAP23, GRK4, ARIH2, BCAN, ANO10, PHF21A, C14orf39, JPT2, ZC2HC1C, NUDT13, KRT37, VAV2, CHST1, RPL10L, TMC6, EXD2,
APBB1, PLEKHA3, MAP4K2, PUS10, MLLT6, PXDN, UHRF2, SPINK14, PDYN, TBXAS1, ATP5MGL, ABHD17B, HCFC1R1, SERPINA6, BEAN1, APH1B, FBXO38, NRDC, CD69, PLA2G6, SP6, DMD, FXR1, KRTAP10-11, PTGR2,
DCP2, CAMK2D, KISS1, KCTD11, DAW1, ARL1, NCK2, TYROBP, HMGB2, ATG10, ASTL, C2CD2L, L3MBTL2, FAM131A, OSGIN1, MICU1, NUDT15, UBAP1L, ZNF223, DGCR2, PI15, PTPN5, SFXN2, STOML1, SYCE2,
PLCB1, ZNF665, HFE, GSDMD, MYRF, GPR37, IQCH, IQCN, FABP3, LDLRAD2, CMTM7, ARMC12, BICDL2, PPBP, TGM5, HPS6, PLAC1, SLC49A4, RFTN2, CXCR1, GLDN, TPK1, HPD, ARMCX2, UBE2R2,
IFT140, RMDN3, ZNF292, TAF4, SOAT1, CFI, CA7, NBL1, COMMD1, DHX35, REC114, PRDM9, STX1A, EPX, CD3D, FSTL1, TAS2R16, TSPAN6, ACP6, FCN2, P2RX5, HPS5, COXFA4L2, PUSL1, WDR76,
SLC12A8, MTERF2, TRIM67, SOSTDC1, PKHD1L1, UPK1A, ZNF41, RAB3B, TPD52L3, SLC7A4, ZNF841, SOBP, PLEKHG5, TPPP2, SCRG1, MET, SUPT3H, CALML6, LRRC43, ZYG11A, PLEKHG4, COL21A1, ZPLD1, F8, FSD1,
CAPN1, TRAF1, STAB2, GMEB1, RHBDL2, OGN, PER1, GKAP1, L2HGDH, ANKRD65, ATP9A, TMIGD1, ATF5, ARMC3, FBXO36, TRIP4, LDB1, SERPINH1, TMPRSS6, SLC41A2, INVS, AQP12B, MAGEC2, LRP2BP, REG3A,
TMEM53, MAN2C1, MAP3K13, SLC22A12, ZFAND2B, RC3H1, SUV39H2, CPEB3, PIGC, FXR2, C9, CPNE9, PHF11, SH3RF1, DYNC1LI1, PHLDB2, OXCT2, OTUB2, NPY2R, IL4, MAB21L1, BMP5, IGFL4, FGR, UBXN10,
PRDX4, C21orf140, DNAAF4, TTPAL, LRG1, TXNRD2, COCH, MC4R, FBXO32, TRIM63, PRPS1, UBE2J2, ZCWPW2, ADIRF, PIANP, CD276, NUDT17, NAPEPLD, NUMBL, WBP1L, SPAM1, NUDT12, NAA60, PERP, PCGF1,
LONRF1, OSBPL8, KLHL2, HCAR2, LARP1, VASH2, LAD1, FRRS1L, OBSL1, ARHGEF19, BAZ2B, CDHR2, B4GALT3, GGTLC1, ZNF433, ACOT9, GDPD3, PIR, HP1BP3, STAP2, CAB39, PDE4C, SCN1A, NR3C2, RRM2B,
LMTK1, MCHR1, LIN9, AKTIP, FKBP5, KLHL33, PLA2G4B, CCDC190, CXCL9, ZNF213, ACADSB, SMCO3, EZH1, PRKAA2, LONRF2, SLC16A8, PLPPR1, HEATR6, APBA1, SEC14L2, KANK4, MS4A3, F9, IGIP, PARP6,
CEP85, SYT7, BTBD6, SMO, OSCP1, IGFALS, RCAN1, TNFRSF8, NGEF, MPPED1, TSPAN33, DDR2, DAP, AGO2, TRIM27, C12orf42, CREBBP, SFXN4, LRP4, ZNF180, CLPSL2, USP49, SANBR, IFITM5, APOL3,
POGLUT2, C6orf89, ARF6, NUDT2, CROCC, DPY19L4, SUN5, TRDN, RPS6KA2, C10orf90, MGA, OGFOD2, ARV1, ADGRB1, SBF2, COL16A1, ARAP3, KLHL22, GPR180, HSPB8, PIPOX, UBE3B, ZNF845, MKNK1, KIF15,
SMCHD1, PHRF1, DRC9, SNX7, DCHS1, TRMT2A, ITK, RC3H2, DNAJA4, ESYT2, EIF4ENIF1, PRR35, LACTB, CDH17, COQ3, CPO, S100A9, PINX1, PEAR1, PLEKHA8, ZNF776, HRCT1, DOK2, LRIT2, FDFT1,
TNFSF4, CCDC70, CCDC62, TYW3, ALS2CL, SCN5A, TPSG1, APOBEC4, PRSS3, ARHGEF10, RABL6, BCL6B, PRRT3, JAK3, GRID2, LAMP3, UAP1, AKT3, C8orf88, ELOVL6, TLE5, ANKRD50, STK36, GFUS, LPCAT3,
SPATA46, DTHD1, C8A, TOR1B, KCTD16, USP13, ABCC12, GCK, C22orf15, MAPK11, KLHL14, CCDC9B, CH25H, FAS, CHI3L1, KRTAP12-4, CLU, CCDC47, SYNE4, PKLR, PRSS33, DISP2, DNASE1, TBC1D26, NUAK2,
NAT1, IVD, PAGE1, FBXL18, ANKRD13C, CUTC, TUBA1A, PRIMPOL, C6orf47, COA4, ABCG5, TAOK3, VAMP8, TAS2R13, PSD3, GALNT6, UQCR11, FIBP, FBXL15, ENPP3, SLCO1A2, FLVCR2, ANGPTL7, TLL1, PACSIN3,
TCP11L2, RAPGEF3, PTMS, PNMA8A, HSF5, ANKS3, ASAP2, ALDH4A1, IFRD1, CLCN7, KHDC4, GCGR, HES4, NHS, ANKRD33B, KXD1, LRRC10B, PGC, IL13RA2, ATP13A2, TMOD2, OPN3, CHKA, SLC2A3, MIMS1,
MYL3, LRRC37B, TRPV6, NAA16, SELENOV, C19orf47, MEMO1, ZNF397, MYL7, PAK1, CARD9, CYP4F2, BEND4, DMRTC2, MEDAG, SLC38A8, ZNF763, TMT1A, NEU3, TMCO2, NTN1, THAP7, SPATS2, FYTTD1, SFTPA1,
NEK5, TSPOAP1, HTR2A, SPARC, UNC119, DVL1, CST8, SLC25A14, LARP6, THPO, LMCD1, DRICH1, PRSS12, ACSL6, PIKFYVE, KIF5A, PROSER1, DYNC2I2, ADAMTS13, SYBU, ROS1, GAREM1, A4GNT, EIF2AK4, S100P,
HMGCL, ZC2HC1A, ENTPD2, PGM1, ATXN2L, EED, FAM111A, DAND5, TENT2, ACOX1, GOLM1, STPG4, CLC, EEF1D, CBX5, RNASE13, CAPN14, RRAGD, CTSF, INSL5, ZDHHC8, HLA-C, TNPO2, AEBP2, IFI30,
KEAP1, SGPP2, STK31, BMPR2, ROPN1L, LRRC71, TANC2, HAGH, ABR, SPAG16, SLC25A17, TMEM171, HIBADH, CAGE1, GLTPD2, ADA, PCNT, CHMP1A, C19orf38, RNASE7, JAKMIP1, KRTAP6-2, TFF1, BTN3A3, PATL2,
KPRP, GYPC, FKBP15, BPIFC, PDLIM2, TTC5, NANOGNB, SHPK, SPINK9, SLC32A1, SLC27A6, CHI3L2, CACNG6, PIK3R4, BGLAP, SACK1C, SPATA31G1, FARP2, SREBF1, RNF19A, CES2, GRK6, MIA2, FBXO6, C20orf173,
ZDHHC1, ATG4A, SMS, COX19, JAK1, HEXA, SLC6A5, PRR22, RRP1B, DCST2, SLC22A8, DMKN, PLA2G2F, CENPP, TMEM267, PNP, RHD, RNF223, ZC3H3, TRMO, GPATCH1, STAU1, SPEN, PLP2, ICA1,
CWF19L1, HIP1R, SLC37A1, ATP2A3, G6PC1, RUBCNL, ZFHX2, ABHD15, ATP5PO, PTGIS, SRSF9, PADI4, NCOA7, PCDHB10, TTC8, PDCL2, C2, DYTN, DAPP1, AEBP1, LRRC30, ANKDD1A, CSNK2A1, GALM, INSYN1,
CLIP3, SLC25A15, SOFU1, C18ORF21, PRDM16, FAM91A1, AMTN, PKD2L2, PDZD11, BBC3, SCCPDH, ANKZF1, GPRC5C, CHRM1, KATNBL1, C2orf42, SARAF, EXO5, ATG4B, NPPC, NCKIPSD, PTDSS1, RSPH9, MGAT4C, VAMP3,
NAGLU, DNMT3A, RHOBTB1, BEND6, TAF3, HOXB9, DDX17, ZKSCAN1, ID3, TEDC1, IAH1, NEURL1B, AHDC1, WIPI2, NEK6, TUBD1, SNX8, CCDC12, ZNF165, G3BP1, HHAT, ZNF565, PURA, CCR5, LAMA4,
PEX13, TDRKH, GRIPAP1, WAPL, SET, MMP19, EPS8, DLG1, MMRN2, TTC24, ABCC8, ST3GAL5, AHNAK, ASTN1, INHA, DNAH5, ZNF16, STEEP1, EDC4, SEC31A, TNFAIP2, EDN1, ADH5, UBXN6, TRAT1,
FCRL5, SLAMF1, CDC42SE1, HAPLN1, CFAP206, RAB5B, BET1, RIT1, SHISAL1, STRA8, GRIA1, DNASE2B, AP1S2, C1orf122, PTPRO, ATOH8, PARPBP, ZBTB5, ZBTB12, XAGE3, MPP3, CDH18, NOS2, ZBTB33, REV3L,
FAM204A, TMEM65, CES1, SH3BP2, PRKCQ, KMT2B, LY75, SHTN1, CCL26, MIB1, SLAMF9, TNFSF11, ARHGAP32, THOC6, CATSPER2, SH3BGRL3, MOB1A, DIDO1, ARL8B, MAP4, NRM, RALB, ACTL10, POMT1, RXFP4,
CPB1, RBM43, FBRSL1, RNF215, KCNN1, CACNA1I, ABCC2, IER2, IRAG1, TJAP1, PREP, FMO3, TSPAN12, TM4SF20, TMOD3, AMBRA1, TOP3B, G6PC3, NT5DC3, SLC16A14, ADAP2, PCDH12, ZNF862, RPH3AL, ANKS1B,
GNLY, TTF1, PRR11, PPP4R1, MTRF1, MBD6, TRNAU1AP, EIF4G3, P4HA3, BCAP29, METTL18, GRIA4, CATSPERE, CD8A, GREB1, GPSM3, PSG11, HORMAD1, ELAVL3, OTX1, SEMA4A, RARB, SYNGR1, SAMD7, ABCB9,
ACSL3, ACVR1B, FNBP1, GTPBP2, ZCCHC10, CSNK1G1, MPZL1, RNF224, GPR32, DORIP1, ELOVL3, SLC24A5, PLEKHN1, KRTAP6-1, VRK2, AGO3, SERAC1, TTC3, CBLL1, GRN, C11orf16, GLRB, LDHAL6B, LGALS14, NUP35,
PAQR5, CLTCL1, ENPEP, HEATR9, FBXO40, PCDHGA2, LMOD1, C8orf48, EMP1, NTNG2, PLA2G12A, NREP, SKIC2, LRSAM1, EGFLAM, CAMKMT, SCN4A, AOPEP, INHBB, LACRT, STAT1, METTL9, RGS22, QPCTL, CALHM2,
BDH1, HTR1D, TCEAL2, CEP170B, LTB, EML1, ANKRD46, PGM3, ABHD14A, PIP4K2C, LCE2B, ETFB, ARFGAP1, IL23R, ARL4D, LGALS3, CDC42BPB, SPMIP8, STMN1, APH1A, CACNA2D1, TRAM1L1, TMX2, FEM1B, APOA2,
CIART, VSIR, HLA-DQB1, ARHGAP18, C16orf86, FAM25A, FIGLA, ZNF467, ZNF84, PICALM, CLSTN2, DLD, IGF2BP2, KIAA0408, TLN2, LENG1, PLEKHJ1, TAAR8, SLCO6A1, SVBP, PDGFA, MIPOL1, ARR3, MUTYH, SLC16A2,
MBD3, RFX5, BCL2L12, MED15, YIPF1, ZNF543, MTHFD1, EXOC7, WNT4, FCHO1, DRC1, ADAM32, CCDC9, SLC13A1, KPNA1, GJA5, PCSK1N, KCNG1, MICALL2, RBM27, CS, ZNF654, SCPEP1, RFPL1, UBE2F,
KLF11, DUSP6, ODF2L, CASR, SEL1L2, SCML2, TMBIM1, SIN3B, PCSK7, TMEM88, QRICH2, LCT, TAPBP, IFT56, KLRG1, C2CD2, KCNU1

Gene list: VMRCLCD
cell line derived from lung (Cancer Cell Line Encyclopedia)
Link: https://depmap.org/portal/cell_line/ACH-001233
